# integral component of mitochondrial inner membrane

Organism: Homo sapiens
Source: Harmonizome dataset COMPARTMENTS Curated Protein Localization Evidence Scores
Set type: cellular component
Association: protein-cellular component associations by integrating evidence from manual literature curation
Measurement: association by literature curation

The component of the mitochondrial inner membrane consisting of the gene products that have some part that penetrates at least one leaflet of the membrane bilayer. This component includes gene products that are buried in the bilayer with no exposure outside the bilayer. (Gene Ontology, GO_0031305)

Genes (14):
SMDT1 MCUB MCUR1 TMEM11 ETFDH COA3 COA1 COX18 MCU TIMM23 TIMM17B L2HGDH TIMM17A PPOX
